Organism: Homo sapiens
Source: Harmonizome dataset GO Cellular Component Annotations
Set type: cellular component
Association: gene-cellular component associations from curated gene annotations
Measurement: association by literature curation

Genes (9):
LRWD1 MCM2 ORC1 ORC2 ORC3 ORC4 ORC5 ORC6 REPIN1

Gene set: nuclear origin of replication recognition complex
A multisubunit complex that is located at the replication origins of a chromosome in the nucleus. (Gene Ontology, GO_0005664)
Link: http://amigo.geneontology.org/amigo/term/GO:0005664
